positive regulation of ATPase-coupled calcium transmembrane transporter activity (GO:1901896)
Homo sapiens, miEAA, GO Annotations indirect mature

microRNAs (53):
- hsa-let-7c-5p
- hsa-miR-1-3p
- hsa-miR-132-3p
- hsa-miR-1324
- hsa-miR-138-2-3p
- hsa-miR-150-3p
- hsa-miR-16-5p
- hsa-miR-17-5p
- hsa-miR-181a-3p
- hsa-miR-210-3p
- hsa-miR-212-3p
- hsa-miR-25-3p
- hsa-miR-296-3p
- hsa-miR-3161
- hsa-miR-335-5p
- hsa-miR-3925-3p
- hsa-miR-421
- hsa-miR-4272
- hsa-miR-4282
- hsa-miR-4423-5p
- hsa-miR-4482-3p
- hsa-miR-4506
- hsa-miR-4659a-5p
- hsa-miR-4659b-5p
- hsa-miR-4690-3p
- hsa-miR-4694-5p
- hsa-miR-4698
- hsa-miR-4709-5p
- hsa-miR-4761-5p
- hsa-miR-4768-5p
- hsa-miR-4776-3p
- hsa-miR-505-3p
- hsa-miR-513b-3p
- hsa-miR-5186
- hsa-miR-555
- hsa-miR-5590-5p
- hsa-miR-5680
- hsa-miR-5685
- hsa-miR-622
- hsa-miR-624-3p
- hsa-miR-6501-5p
- hsa-miR-6809-3p
- hsa-miR-6817-3p
- hsa-miR-6833-3p
- hsa-miR-6845-3p
- hsa-miR-6856-3p
- hsa-miR-6873-3p
- hsa-miR-7110-3p
- hsa-miR-7159-3p
- hsa-miR-7159-5p
- hsa-miR-744-3p
- hsa-miR-766-3p
- hsa-miR-7978
